apical ectodermal ridge
Danio rerio, Alliance of Genome Resources curated wild-type expression

Proliferative region that is part of the developing fin fold or fin.

Identifier: ZFA:0001702
Parent terms: is a proliferative region
Child terms with annotated genes: apical ectodermal ridge pectoral fin bud (61); apical ectodermal ridge dorsal fin (9); apical ectodermal ridge median fin fold (6); apical ectodermal ridge pelvic fin bud (3)
Aspect: zebrafish anatomy

Genes expressed here (10):
- jag2b (jagged canonical Notch ligand 2b): (Hatching:Long-pec, RNA in situ) PMID:23840804
- fgf8a (fibroblast growth factor 8a): (Hatching:Long-pec, RNA in situ) PMID:27294876; (Hatching:Long-pec, RNA in situ) PMID:20950450
- wnt9b (wingless-type MMTV integration site family, member 9B): (Hatching:Long-pec, RNA in situ) PMID:20566374
- vcana (versican a): (Hatching:Long-pec, RNA in situ) PMID:20950450
- msx2b (muscle segment homeobox 2b): (Hatching:Long-pec, RNA in situ) PMID:20950450
- notch3 (notch receptor 3): (Hatching:Long-pec, RNA in situ) PMID:23840804
- rbp4 (retinol binding protein 4, plasma): (Larval:Days 21-29, RNA in situ) PMID:16929533
- fgf24 (fibroblast growth factor 24): (Hatching:Long-pec, RNA in situ) PMID:20950450
- apoeb (apolipoprotein Eb): (Larval:Day 5, RNA in situ) PMID:25633982; (Larval:Day 4, RNA in situ) PMID:25633982; 3 more
- meis1b (Meis homeobox 1 b): (Larval:Day 5, RNA in situ) PMID:29719716; (Larval:Day 4, RNA in situ) PMID:29719716; 1 more

Further genes annotated to more specific terms (60):
- angptl6 (angiopoietin like 6)
- angptl7 (angiopoietin like 7)
- arhgap29b (Rho GTPase activating protein 29b)
- arl4ca (ARF like GTPase 4Ca)
- bambia (BMP and activin membrane bound inhibitor a)
- bgnb (biglycan b)
- bmp16 (bone morphogenetic protein 16)
- bmp2b (bone morphogenetic protein 2b)
- bmp4 (bone morphogenetic protein 4)
- capns1a (calpain, small subunit 1 a)
- cd63 (CD63 molecule)
- chsy1 (chondroitin sulfate synthase 1)
- col14a1a (collagen, type XIV, alpha 1a)
- coro2aa (coronin 2Aa)
- cyp1a (cytochrome P450, family 1, subfamily A)
- dlx2a (distal-less homeobox 2a)
- dlx4b (distal-less homeobox 4b)
- dlx5a (distal-less homeobox 5a)
- ecm2 (extracellular matrix protein 2, female organ and adipocyte specific)
- en1a (engrailed homeobox 1a)
- epcam (epithelial cell adhesion molecule)
- fgf16 (fibroblast growth factor 16)
- fgf4 (fibroblast growth factor 4)
- fibinb (fin bud initiation factor b)
- gdf6a (growth differentiation factor 6a)
- gpd2 (glycerol-3-phosphate dehydrogenase 2 (mitochondrial))
- hapln3 (hyaluronan and proteoglycan link protein 3)
- hgd (homogentisate 1,2-dioxygenase)
- im:7150988 (im:7150988)
- krt99 (keratin 99)
- lama5 (laminin subunit alpha 5)
- lamb1a (laminin subunit beta 1a)
- ldlrap1a (low density lipoprotein receptor adaptor protein 1a)
- lhfpl6 (LHFPL tetraspan subfamily member 6)
- megf6a (multiple EGF-like-domains 6a)
- megf6b (multiple EGF-like-domains 6b)
- msx2a (muscle segment homeobox 2a)
- mxra5b (matrix-remodelling associated 5b)
- nid2a (nidogen 2a (osteonidogen))
- ogna (osteoglycin, paralog a)
- papss2b (3'-phosphoadenosine 5'-phosphosulfate synthase 2b)
- plekhh1 (pleckstrin homology, MyTH4 and FERM domain containing H1)
- prdm1a (PR domain containing 1a, with ZNF domain)
- rnpc3 (RNA-binding region (RNP1, RRM) containing 3)
- sb:cb653 (sb:cb653)
- sb:cb846 (sb:cb846)
- selenof (selenoprotein F)
- shox2 (shox homeobox 2)
- sp8a (sp8 transcription factor a)
- sp8b (sp8 transcription factor b)
- sparc (secreted protein, acidic, cysteine-rich (osteonectin))
- spint1a (serine peptidase inhibitor, Kunitz type 1 a)
- tcf7 (transcription factor 7)
- unc5b (unc-5 netrin receptor B)
- vaspb (vasodilator stimulated phosphoprotein b)
- wnt11 (wingless-type MMTV integration site family, member 11)
- wnt7aa (wingless-type MMTV integration site family, member 7Aa)
- zgc:66479 (zgc:66479)
- zic2a (zic family member 2 (odd-paired homolog, Drosophila), a)
- zic5 (Zic family zinc finger 5)
